Organism: Nakaseomyces glabratus CBS 138
Source: Candida Genome Database phenotype annotations

Genes whose perturbation gives this phenotype (1):
- ATH1 (alpha,alpha-trehalase ATH1): null, haploid, classical genetics PMID:33146242

Phenotype: utilization of carbon source: decreased (alpha,alpha-trehalose)
Parent terms: is a utilization of carbon source: decreased
